Organism: Homo sapiens
Source: Rat Genome Database disease ontology annotations
Evidence codes: IAGP association of genotype and phenotype

Genes annotated directly (1):
- ASPNAT (aspartate N-acetyltransferase): IAGP from ClinVar; IAGP from OMIM

Disease: N-Acetylaspartate Deficiency
Identifier: DOID:9004612
Synonyms: HYPOACETYLASPARTIA; NAA DEFICIENCY; NACED
Parent terms: is a amino acid metabolic disorder
